# Integrin mediated cell adhesion

Organism: Rattus norvegicus
Source: Wikipathways, Enrichment Map gene sets

Genes (83):
- Akt1 (AKT serine/threonine kinase 1)
- Akt2 (AKT serine/threonine kinase 2)
- Akt3 (AKT serine/threonine kinase 3)
- Arhgef7 (Rho guanine nucleotide exchange factor 7)
- Bcar1 (BCAR1 scaffold protein, Cas family member)
- Braf (B-Raf proto-oncogene, serine/threonine kinase)
- Capn1 (calpain 1)
- Capn2 (calpain 2)
- Capn3 (calpain 3)
- Capn5 (calpain 5)
- Capn6 (calpain 6)
- Capn7 (calpain 7)
- Capn9 (calpain 9)
- Capns1 (calpain, small subunit 1)
- Cav1 (caveolin 1)
- Cav2 (caveolin 2)
- Cav3 (caveolin 3)
- Cdc42 (cell division cycle 42)
- Crk (CRK proto-oncogene, adaptor protein)
- Fyn (FYN proto-oncogene, Src family tyrosine kinase)
- Git2 (GIT ArfGAP 2)
- Grb2 (growth factor receptor bound protein 2)
- Hras (HRas proto-oncogene, GTPase)
- Ilk (integrin-linked kinase)
- Itga1 (integrin subunit alpha 1)
- Itga11 (integrin subunit alpha 11)
- Itga2 (integrin subunit alpha 2)
- Itga2b (integrin subunit alpha 2b)
- Itga3 (integrin subunit alpha 3)
- Itga4 (integrin subunit alpha 4)
- Itga6 (integrin subunit alpha 6)
- Itga8 (integrin subunit alpha 8)
- Itga9 (integrin subunit alpha 9)
- Itgad (integrin subunit alpha D)
- Itgae (integrin subunit alpha E)
- Itgal (integrin subunit alpha L)
- Itgam (integrin subunit alpha M)
- Itgav (integrin subunit alpha V)
- Itgax (integrin subunit alpha X)
- Itgb1 (integrin subunit beta 1)
- Itgb2 (integrin subunit beta 2)
- Itgb3 (integrin subunit beta 3)
- Itgb4 (integrin subunit beta 4)
- Itgb5 (integrin subunit beta 5)
- Itgb6 (integrin subunit beta 6)
- Itgb8 (integrin subunit beta 8)
- Map2k1 (mitogen activated protein kinase kinase 1)
- Map2k2 (mitogen activated protein kinase kinase 2)
- Map2k3 (mitogen activated protein kinase kinase 3)
- Map2k6 (mitogen-activated protein kinase kinase 6)
- Mapk1 (mitogen activated protein kinase 1)
- Mapk10 (mitogen activated protein kinase 10)
- Mapk12 (mitogen-activated protein kinase 12)
- Mapk4 (mitogen-activated protein kinase 4)
- Mapk7 (mitogen-activated protein kinase 7)
- Mylk2 (myosin light chain kinase 2)
- Pak1 (p21 (RAC1) activated kinase 1)
- Pak2 (p21 (RAC1) activated kinase 2)
- Pak3 (p21 (RAC1) activated kinase 3)
- Pak4 (p21 (RAC1) activated kinase 4)
- Pak6 (p21 (RAC1) activated kinase 6)
- Pdpk1 (3-phosphoinositide dependent protein kinase-1)
- Pik3r2 (phosphoinositide-3-kinase regulatory subunit 2)
- Ptk2 (protein tyrosine kinase 2)
- Pxn (paxillin)
- Rac1 (Rac family small GTPase 1)
- Rac2 (Rac family small GTPase 2)
- Raf1 (Raf-1 proto-oncogene, serine/threonine kinase)
- Rap1a (RAP1A, member of RAS oncogene family)
- Rap1b (RAP1B, member of RAS oncogene family)
- Rho (rhodopsin)
- Rock2 (Rho-associated coiled-coil containing protein kinase 2)
- Selenop (selenoprotein P)
- Shc1 (SHC adaptor protein 1)
- Shc3 (SHC adaptor protein 3)
- Sos1 (SOS Ras/Rac guanine nucleotide exchange factor 1)
- Src (SRC proto-oncogene, non-receptor tyrosine kinase)
- Tln1 (talin 1)
- Vasp (vasodilator-stimulated phosphoprotein)
- Vav2 (vav guanine nucleotide exchange factor 2)
- Vav3 (vav guanine nucleotide exchange factor 3)
- Vcl (vinculin)
- Zyx (zyxin)

Identifier: WP74
